RIOK3 (Homo sapiens): relations recorded in curated interaction databases

RIOK3 interacts with ADAM7 (BioGRID) [PMID 33961781]; ARL1 (IntAct) [PMID 17353931]; ASCC2 (BioGRID) [PMID 35271311]; ASCC3 (BioGRID) [PMID 35271311]; ATF2 (BIND) [PMID 15546613]; BCAR1 (BioGRID) [PMID 33001583]; BCL2L11 (BioGRID) [PMID 21988832]; BYSL (BioGRID) [PMID 35271311]; CALM1 (BioGRID) [PMID 17353931]; CALM2 (IntAct/BioGRID) [PMID 17353931]; CALM3 (BioGRID) [PMID 17353931]; CASP10 (IntAct/BioGRID) [PMID 19557502, 21988832]; CDC42 (BioGRID) [PMID 21988832]; CFTR (IntAct) [PMID 26618866]; CREB3L3 (IntAct/BioGRID) [PMID 21988832]; E2F1 (BIND) [PMID 11799066, 11799067]; E2F4 (BIND) [PMID 11799066, 11799067, 15525513]; ELAVL1 (BioGRID) [PMID 19322201]; FBL (IntAct/BioGRID) [PMID 17353931]; FBXO25 (BioGRID) [PMID 23940030]; GRB7 (IntAct/BioGRID) [PMID 31980649]; HNF4A (BIND) [PMID 14988562]; IFIH1 (IntAct) [PMID 25865883]; IRF3 (IntAct) [PMID 24807708]; JUN (BIND) [PMID 15546613].
RIOK3 interacts with KCNE3 (BioGRID) [PMID 33961781]; KRR1 (BioGRID) [PMID 33961781]; LTV1 (BioGRID) [PMID 35271311]; MAGEA6 (IntAct/BioGRID) [PMID 17353931]; MMGT1 (IntAct/BioGRID) [PMID 26496610]; MOV10 (BioGRID) [PMID 22658674]; MYC (BIND/BioGRID) [PMID 15856024, 29467282]; MYO1C (IntAct/BioGRID) [PMID 26496610]; NCL (BioGRID) [PMID 35271311]; NOB1 (BioGRID) [PMID 35271311]; OSBPL5 (IntAct/BioGRID) [PMID 26496610]; PAK2 (BioGRID) [PMID 21988832]; PNO1 (BioGRID) [PMID 35271311]; POLR2A (BIND) [PMID 15899964]; PSMB1 (IntAct/BioGRID) [PMID 17353931]; PSMC4 (IntAct/BioGRID) [PMID 17353931]; RACK1 (BioGRID) [PMID 26186194, 33961781, 35271311]; RB1 (BIND) [PMID 12391156]; RBL2 (BIND) [PMID 15525513]; RPS10 (BioGRID) [PMID 33961781]; RPS11 (BioGRID) [PMID 35271311]; RPS15 (BioGRID) [PMID 35271311]; RPS15A (BioGRID) [PMID 35271311]; RPS16 (BioGRID) [PMID 35271311]; RPS17 (BioGRID) [PMID 35271311].
RIOK3 interacts with RPS18 (BioGRID) [PMID 35271311]; RPS19 (BioGRID) [PMID 35271311]; RPS2 (BioGRID) [PMID 33961781, 35271311]; RPS20 (BioGRID) [PMID 34079125, 35271311]; RPS21 (BioGRID) [PMID 35271311]; RPS24 (BioGRID) [PMID 34079125, 35271311]; RPS25 (BioGRID) [PMID 35271311]; RPS26 (BioGRID) [PMID 35271311]; RPS27A (BioGRID) [PMID 35271311]; RPS28 (BioGRID) [PMID 35271311]; RPS3 (BioGRID) [PMID 35271311]; RPS3A (BioGRID) [PMID 35271311]; RPS4X (BioGRID) [PMID 35271311]; RPS6 (BioGRID) [PMID 35271311]; RPS7 (BioGRID) [PMID 35271311]; RPS8 (BioGRID) [PMID 35271311]; RPSA (BioGRID) [PMID 35271311]; RUVBL2 (IntAct/BioGRID) [PMID 17353931]; SEPTIN8 (BioGRID) [PMID 35271311]; SLC2A13 (BioGRID) [PMID 33961781]; SMURF1 (BioGRID) [PMID 20804422]; SSR4 (IntAct/BioGRID) [PMID 17353931]; SUPT6H (IntAct/BioGRID) [PMID 26496610]; TAF1 (BIND) [PMID 15899964, 15988478]; TBK1 (IntAct) [PMID 24807708].
RIOK3 interacts with TM9SF4 (IntAct/BioGRID) [PMID 26496610]; TRIP4 (BioGRID) [PMID 35271311]; TSR1 (BioGRID) [PMID 35271311]; TULP3 (IntAct/BioGRID) [PMID 23414517, 33187986]; UBA1 (IntAct) [PMID 25260751]; UBC (BioGRID) [PMID 16196087, 19285159, 28190767, 31494268]; UBE2N (IntAct) [PMID 25260751]; UBE2V1 (IntAct) [PMID 25260751]; UBIAD1 (BioGRID) [PMID 35271311]; XPO1 (BioGRID) [PMID 26673895]; XRCC3 (IntAct/BioGRID) [PMID 26496610]; ZBTB17 (BIND) [PMID 15856024]; ZMAT3 (IntAct/BioGRID) [PMID 26496610]; ZRANB1 (BioGRID) [PMID 35944360].